Cell type: Effector CD4+ T cell, Ovary, Ovarian Cancer
Species: Homo sapiens
Database: CellMarker 2.0
Cell Ontology: CL:0001044
Papers: Immunogenomic profiling determines responses to combined PARP and PD-1 inhibition in ovarian cancer. Nature communications 2020 (PMID 32193378)
Tissue: Ovary
Condition: Ovarian Cancer

Marker genes (2):
- CD3D (CD3 delta subunit of T-cell receptor complex): experiment (PMID 32193378)
- CD4 (CD4 molecule): experiment (PMID 32193378)
